Curated Gene Ontology annotations of one organism
Evidence codes: ISS sequence or structural similarity

A2-type glycerophospholipase activity (molecular function, GO:0004623)
- C0HLB8 (Phospholipase A2): enables, ISS

Organism: Micrurus lemniscatus
